# CD8+ T cell, Lymph, High-grade serous ovarian cancer

Organism: Homo sapiens
Source: CellMarker 2.0
Tissue: Lymph
Condition: High-grade serous ovarian cancer

Marker genes (3):
- ENTPD1 (ectonucleoside triphosphate diphosphohydrolase 1): reported as CD39; review (PMID 33963000)
- PDCD1 (programmed cell death 1): reported as PD-1; review (PMID 33963000)
- ITGAE (integrin subunit alpha E): reported as CD103; review (PMID 33963000)

Cell Ontology: CL:0000625
Papers: Single-cell Profiles and Prognostic Impact of Tumor-Infiltrating Lymphocytes Coexpressing CD39, CD103, and PD-7 in Ovarian Cancer. Clinical cancer research : an official journal of the American Association for 2021 (PMID 33963000)
